Organism: Schizosaccharomyces pombe
Source: Gene Ontology annotations
Aspect: molecular function
Evidence codes: IEA electronic annotation; ISO sequence orthology

Genes annotated directly (1):
- his7: enables, IEA; ISO

GO term: phosphoribosyl-ATP diphosphatase activity
Catalysis of the reaction: 1-(5-phospho-D-ribosyl)-ATP + H2O = 1-(5-phosphonatoribosyl)-5'-AMP + diphosphate + H+.
Identifier: GO:0004636
Synonyms: phosphoribosyl-ATP pyrophosphatase activity
Parent terms: is a pyrophosphatase activity
